Organism: Candida albicans SC5314
Source: Candida Genome Database phenotype annotations

Genes whose perturbation gives this phenotype (4):
- ERG6 (sterol 24-C-methyltransferase): null, homozygous diploid, classical genetics, plasma membrane permeability is altered PMID:9593144
- PEP12 (SNAP receptor): null, homozygous diploid, classical genetics, mutant vacuoles fail to stain with quinacrine indicating defects in vacuolar acidification PMID:20023068
- SSY1 (Ssy1p): null, homozygous diploid, classical genetics, histidine-activated amino acid transport is blocked PMID:14871944
- CSH3 (Csh3p): null, heterozygous diploid, classical genetics, increased adenine transport, slightly decreased lysine, phenylalanine, or proline transport PMID:14756779; null, homozygous diploid, classical genetics, abolished lysine or phenylalanine transport; decreased histidine or proline transport; increased ade PMID:14756779

Phenotype: small molecule transport: abnormal
Transport of small molecules into, out of, or within the cell.
